# Coughing

Organism: Homo sapiens
Source: DisGeNET, curated associations
Class: Sign or Symptom

Associated genes (4):
- ACE (angiotensin I converting enzyme): score 0.40; CTD; 2 papers
- TRPV1 (transient receptor potential cation channel subfamily V member 1): score 0.40; CTD; 1 papers
- KNG1 (kininogen 1): score 0.38; CTD; 1 papers
- TRPA1 (transient receptor potential cation channel subfamily A member 1): score 0.33; CTD; 1 papers

UMLS: C0010200
